calcium-dependent cell-cell adhesion via plasma membrane cell adhesion molecules
Mus musculus, miEAA, miRPathDB GO Biological process mature

microRNAs (5):
- mmu-miR-208a-3p
- mmu-miR-1904
- mmu-miR-499-5p
- mmu-miR-544-3p
- mmu-miR-208b-3p
